P53 messenger RNA (TP53 mRNA)
Therapeutic Target Database, clinical trial target

Gene: TP53
Synonyms: Tumor suppressor p53 (mRNA); Phosphoprotein p53 (mRNA); P53 (mRNA); Antigen NY-CO-13 (mRNA)
Class: mRNA target
Function: Involved in cell cycle regulation as a trans-activator that acts to negatively regulate cell division by controlling a set of genes required for this process. One of the activated genes is an inhibitor of cyclin-dependent kinases. Apoptosis induction seems to be mediated either by stimulation of BAX and FAS antigen expression, or by repression of Bcl-2 expression. In cooperation with mitochondrial PPIF is involved in activating oxidative stress-induced necrosis; the function is largely independent of transcription. Induces the transcription of long intergenic non-coding RNA p21 (lincRNA-p21) and lincRNA-Mkln1. LincRNA-p21 participates in TP53-dependent transcriptional repression leading to apoptosis and seems to have an effect on cell-cycle regulation. Implicated in Notch signaling cross-over. Prevents CDK7 kinase activity when associated to CAK complex in response to DNA damage, thus stopping cell cycle progression. Isoform 2 enhances the transactivation activity of isoform 1 from some but not all TP53-inducible promoters. Isoform 4 suppresses transactivation activity and impairs growth suppression mediated by isoform 1. Isoform 7 inhibits isoform 1-mediated apoptosis. Regulates the circadian clock by repressing CLOCK-ARNTL/BMAL1-mediated transcriptional activation of PER2. Acts as a tumor suppressor in many tumor types; induces growth arrest or apoptosis depending on the physiological circumstances and cell type.

Drugs by highest clinical status
Phase 2: OPI-1002; Cenersen
Investigative: AHL
